Organism: Xenopus laevis
Source: Alliance of Genome Resources disease annotations
Evidence codes: IEA electronic annotation

Associated genes (2):
- ptch1.L (patched 1 L homeolog): implicated via orthology, IEA based on PTCH1 (Hsa)
- ptch1.S (patched 1 S homeolog): implicated via orthology, IEA based on PTCH1 (Hsa)

Disease: holoprosencephaly 7
A holoprosencephaly that has material basis in heterozygous mutation in the PTCH1 gene on chromosome 9q22.
Identifier: DOID:0110876
Synonyms: HPE7
Parent terms: is a autosomal dominant disease; is a holoprosencephaly
